Lake Victoria marburgvirus - Angola2005 VP24 (gene: VP24)
Homo sapiens, Enrichr library Virus-Host PPI P-HIPSTer 2020

Set type: human proteins that interact, or are predicted to interact, with a virus or viral protein
Resource: http://phipster.org/

Genes (22):
- VARS1 (valyl-tRNA synthetase 1)
- ATM (ATM serine/threonine kinase)
- YWHAZ (tyrosine 3-monooxygenase/tryptophan 5-monooxygenase activation protein zeta)
- EVL (Enah/Vasp-like)
- CD8A (CD8 subunit alpha)
- SRPK2 (SRSF protein kinase 2)
- GRB2 (growth factor receptor bound protein 2)
- YWHAB (tyrosine 3-monooxygenase/tryptophan 5-monooxygenase activation protein beta)
- YWHAH (tyrosine 3-monooxygenase/tryptophan 5-monooxygenase activation protein eta)
- FASLG (Fas ligand)
- STAT1 (signal transducer and activator of transcription 1)
- ESR1 (estrogen receptor 1)
- STAT3 (signal transducer and activator of transcription 3)
- APP (amyloid beta precursor protein)
- DIAPH1 (diaphanous related formin 1)
- SRC (SRC proto-oncogene, non-receptor tyrosine kinase)
- YWHAG (tyrosine 3-monooxygenase/tryptophan 5-monooxygenase activation protein gamma)
- YWHAE (tyrosine 3-monooxygenase/tryptophan 5-monooxygenase activation protein epsilon)
- FN1 (fibronectin 1)
- SFN (stratifin)
- BRCA1 (BRCA1 DNA repair associated)
- YWHAQ (tyrosine 3-monooxygenase/tryptophan 5-monooxygenase activation protein theta)
